Organism: Mus musculus
Source: MSigDB 2026.2.Mm, Mammalian Phenotype Ontology

Members (67):
- Ms4a1 (membrane-spanning 4-domains, subfamily A, member 1)
- Prkcd (protein kinase C, delta)
- Arid3a (AT-rich interaction domain 3A)
- Bcl2l11 (BCL2 like 11)
- Ptprc (protein tyrosine phosphatase receptor type C)
- Sh2d1a (SH2 domain containing 1A)
- Pepd (peptidase D)
- Lta (lymphotoxin A)
- Cd22 (CD22 antigen)
- Card11 (caspase recruitment domain family, member 11)
- Fnip1 (folliculin interacting protein 1)
- Cd36 (CD36 molecule)
- Map3k14 (mitogen-activated protein kinase kinase kinase 14)
- Akap13 (A kinase anchor protein 13)
- Pdia6 (protein disulfide isomerase associated 6)
- Mtor (mechanistic target of rapamycin kinase)
- Tnfrsf13c (tumor necrosis factor receptor superfamily, member 13c)
- Bmf (BCL2 modifying factor)
- Nfkb2 (nuclear factor of kappa light polypeptide gene enhancer in B cells 2, p49/p100)
- Sh3bp2 (SH3-domain binding protein 2)
- Atp11c (ATPase, class VI, type 11C)
- Cttnbp2 (cortactin binding protein 2)
- Adgrg3 (adhesion G protein-coupled receptor G3)
- Arpc1b (actin related protein 2/3 complex, subunit 1B)
- Paxx (non-homologous end joining factor)
- Tnfsf13b (tumor necrosis factor (ligand) superfamily, member 13b)
- Fli1 (Fli1 proto-oncogene, ETS transcription factor)
- Lrrc8a (leucine rich repeat containing 8A VRAC subunit A)
- Eps15 (EGFR pathway substrate 15)
- Sh2b3 (SH2B adaptor protein 3)
- Btk (Bruton agammaglobulinemia tyrosine kinase)
- Cd79a (CD79A antigen (immunoglobulin-associated alpha))
- Niban3 (niban apoptosis regulator 3)
- Duoxa2 (dual oxidase maturation factor 2)
- Bach2 (BTB and CNC homology, basic leucine zipper transcription factor 2)
- Pik3cd (phosphatidylinositol-4,5-bisphosphate 3-kinase catalytic subunit delta)
- Dsg3 (desmoglein 3)
- Plcg2 (phospholipase C, gamma 2)
- Nfkbia (nuclear factor of kappa light polypeptide gene enhancer in B cells inhibitor, alpha)
- Hax1 (HCLS1 associated X-1)
- Npy1r (neuropeptide Y receptor Y1)
- Erg (ETS transcription factor)
- Sppl2a (signal peptide peptidase like 2A)
- St6gal1 (beta galactoside alpha 2,6 sialyltransferase 1)
- Cd79b (CD79B antigen)
- Dlk1 (delta like non-canonical Notch ligand 1)
- Spns2 (SPNS lysolipid transporter 2, sphingosine-1-phosphate)
- Ighm (immunoglobulin heavy constant mu)
- Arhgap17 (Rho GTPase activating protein 17)
- Bcl3 (B cell leukemia/lymphoma 3)
- Son (Son DNA binding protein)
- Kdelr1 (KDEL (Lys-Asp-Glu-Leu) endoplasmic reticulum protein retention receptor 1)
- Gmds (GDP-mannose 4, 6-dehydratase)
- Fas (Fas cell surface death receptor)
- Irf8 (interferon regulatory factor 8)
- Syk (spleen tyrosine kinase)
- Zbtb1 (zinc finger and BTB domain containing 1)
- Ptpn22 (protein tyrosine phosphatase, non-receptor type 22 (lymphoid))
- Vav1 (vav guanine nucleotide exchange factor 1)
- Ppic (peptidylprolyl isomerase C)
- Blnk (B cell linker)
- Lyn (Lyn proto-oncogene, Src family tyrosine kinase)
- Tnfrsf13b (tumor necrosis factor receptor superfamily, member 13b)
- Traf3ip2 (TRAF3 interacting protein 2)
- Bmal1 (basic helix-loop-helix ARNT like 1)
- Pfas (phosphoribosylformylglycinamidine synthase (FGAR amidotransferase))
- Cog6 (component of oligomeric golgi complex 6)

Gene list: MP_ABNORMAL_TRANSITIONAL_STAGE_B_CELL_MORPHOLOGY
any structural anomaly of an immature B cell of an intermediate stage between the pre-B cell stage and the mature naive stage; transitional B cells express surface immunoglobulin, and are subject to the process of B cell selection
Exact source: MP:0008188
